Mup13
Mus musculus, miEAA, miRTarBase mature

microRNAs (23):
mmu-miR-467c-5p, mmu-miR-130b-3p, mmu-miR-301b-3p, mmu-miR-302a-3p, mmu-miR-292a-3p, mmu-miR-302d-3p, mmu-miR-467h, mmu-miR-325-3p, mmu-miR-679-3p, mmu-miR-467b-5p, mmu-miR-1931, mmu-miR-130a-3p, mmu-miR-467d-5p, mmu-miR-721, mmu-miR-467a-5p, mmu-miR-467e-5p, mmu-miR-302b-3p, mmu-miR-295-3p, mmu-miR-291a-3p, mmu-miR-294-3p, mmu-miR-301a-3p, mmu-miR-291b-3p, mmu-miR-290a-3p
